# abnormal spleen periarteriolar lymphoid sheath morphology

Organism: Mus musculus
Source: Mouse Genome Informatics, Mammalian Phenotype annotations of single-gene genotypes

any structural anomaly of the area of the spleen in which T cells surround the central arteriole

Genes whose perturbation gives this phenotype (14):
- Ccr7 (C-C motif chemokine receptor 7): Ccr7<tm1Rfor>/Ccr7<tm1Rfor> PMID:10520991
- H2-Ab1 (histocompatibility 2, class II antigen A, beta 1): H2-Ab1<b-tm1Doi>/H2-Ab1<b-tm1Doi> PMID:1909605
- Ighm (immunoglobulin heavy constant mu): Ighm<tm1Che>/Ighm<tm1Che> PMID:17899553
- Il2rb (interleukin 2 receptor, beta chain): Il2rb<tm1Mak>/Il2rb<tm1Mak> PMID:12196288
- Jak3 (Janus kinase 3): Jak3<tm1Tks>/Jak3<tm1Tks> PMID:8777722
- Lat (linker for activation of T cells): Lat<tm1.1Mal>/Lat<tm1.1Mal> PMID:16887989; Lat<tm2.1Mal>/Lat<tm2.1Mal> PMID:12970761
- Lta (lymphotoxin A): Lta<tm1Dch>/Lta<tm1Dch> PMID:8171322
- Ltbr (lymphotoxin B receptor): Ltbr<tm1Kpf>/Ltbr<tm1Kpf> PMID:9697836
- Nfkb2 (nuclear factor of kappa light polypeptide gene enhancer in B cells 2, p49/p100): Nfkb2<Lym1>/Nfkb2<Lym1> PMID:18025196
- Nkx2-3 (NK2 homeobox 3): Nkx2-3<tm1Hha>/Nkx2-3<tm1Hha> PMID:10790368; Nkx2-3<tm1Rph>/Nkx2-3<tm1Rph> PMID:10926756
- Sgpl1 (sphingosine phosphate lyase 1): Sgpl1<Gt(OST58278)Lex>/Sgpl1<Gt(OST58278)Lex> PMID:19119317
- Tcirg1 (T cell, immune regulator 1, ATPase, H+ transporting, lysosomal V0 protein A3): Tcirg1<tm1Utku>/Tcirg1<tm1Utku> PMID:15294947
- Tnfrsf13b (tumor necrosis factor receptor superfamily, member 13b): Tnfrsf13b<tm1Vmd>/Tnfrsf13b<tm1Vmd> PMID:11429549
- Tom1l2 (target of myb1-like 2 (chicken)): Tom1l2<Gt(XG909)Byg>/Tom1l2<Gt(XG909)Byg> PMID:18343975

Identifier: MP:0002358
Synonyms: abnormal PALS morphology; abnormal periarteriolar sheath morphology; abnormal splenic periarteriolar lymphoid sheath morphology; abnormal T cell domain of the splenic white pulp morphology
Parent terms: is a abnormal spleen white pulp morphology
